Relations of Homo sapiens SLIT2 in MSigDB transcription factor motif sets, through Pathway Commons

SLIT2 has its expression controlled by MYOD1; SOX9; TCF3.